GO term: positive regulation of synaptic transmission
Species: Bos taurus
Database: Gene Ontology annotations
Description: Any process that activates or increases the frequency, rate or extent of synaptic transmission, the process of communication from a neuron to a target (neuron, muscle, or secretory cell) across a synapse.
Identifier: GO:0050806
Synonyms: up regulation of synaptic transmission; up-regulation of synaptic transmission; upregulation of synaptic transmission
Parent terms: is a positive regulation of cell communication; is a positive regulation of signaling; is a modulation of chemical synaptic transmission
Regulates: positively regulates chemical synaptic transmission
Child terms with annotated genes: positive regulation of neurotransmitter secretion (4); positive regulation of synaptic transmission, cholinergic (1); positive regulation of synaptic transmission, dopaminergic (2); positive regulation of synaptic transmission, GABAergic (6); positive regulation of synaptic transmission, glutamatergic (9); positive regulation of synaptic transmission, glycinergic (1); long-term synaptic potentiation (23); positive regulation of neuromuscular synaptic transmission (1); positive regulation of long-term synaptic potentiation (6); negative regulation of long-term synaptic depression (1)
Aspect: biological process
Evidence codes: IEA electronic annotation; ISS sequence or structural similarity

Genes annotated directly (3):
- KCTD13 (potassium channel tetramerization domain containing 13): involved in, IEA; ISS
- LGI1 (leucine rich glioma inactivated 1): involved in, ISS
- DLG4 (discs large MAGUK scaffold protein 4): involved in, IEA

Further genes annotated to more specific terms (49):
ADCY1, AGER, AKAP5, ARRB2, BAIAP3, BGLAP, CACNG3, CACNG4, CACNG5, CACNG7, CACNG8, CCL2, CHRD, CRHR1, DTNBP1, EPHB2, FLOT1, GRIN2B, GRIN2C, GRIN2D, KIF5B, LGMN, MIR320A-1, MIR320A-2, MIR324,
MIR342, MIR421, MIR433, MIR541, MIR545, MIR95, MME, MPP2, NALCN, NLGN2, NOG, NPS, NTRK2, RAPSN, RELN, RGS14, SLC24A1, SLC24A2, SLC7A10, SLC8A2, SLC8A3, SYT1, SYT12, ZDHHC12
